Organism: Homo sapiens
Source: Enrichr library GeneSigDB
Set type: gene signatures transcribed from tables of published papers
Resource: https://pubmed.ncbi.nlm.nih.gov/22110038/

Genes (9):
INHBA HSD17B2 IFITM1 PLAT KRT13 CASP1 PI3 FABP4 SCD

Gene set: 16584549-Table1
Study: PMID:16584549
